# thick ascending limb development

Organism: Homo sapiens
Source: Harmonizome dataset GO Biological Process Annotations 2015
Set type: biological process

The process whose specific outcome is the progression of the thick ascending limb over time, from its formation to the mature structure. The thick ascending limb is the last part of the loop of Henle. Its thick, mitochondria-rich epithelium characterizes the outer medulla, and is responsible for very avid active salt transport. At the macula densa, the thick ascending limb connects to the distal convoluted tubule. (Gene Ontology, GO_0072023)

Genes (2):
UMOD, POU3F3

Link: http://amigo.geneontology.org/amigo/term/GO:0072023
